GO term: anterior visceral endoderm cell migration
Species: Homo sapiens
Database: Gene Ontology annotations
Description: The orderly movement of an anterior visceral endoderm cell from one site to another.
Identifier: GO:1905070
Parent terms: is a cell migration
Aspect: biological process
Evidence codes: IEA electronic annotation

Genes annotated directly (1):
- PRICKLE1 (prickle planar cell polarity protein 1): involved in, IEA
